chromosome segregation: decreased
Saccharomyces cerevisiae S288C, Saccharomyces Genome Database phenotype annotations

The physical separation of chromosomes and their distribution to two or more sets during mitosis or meiosis.

Genes whose perturbation gives this phenotype (15):
- FUN30 (DNA-dependent ATPase FUN30): null, classical genetics, increase in percentage of cells with a segregation defect from ~1% to ~3%; defect is further increas PMID:23028372
- MCD1 (kleisin alpha): repressible, classical genetics, anaphase-like state, catastropic chromosome segregation in cdc20-arrested cells that are in an anaphase-like state; impai PMID:36196991
- BUB1 (protein kinase BUB1): reduction of function, classical genetics, assayed after checkpoint arrest with nocodazole PMID:18081426
- NDC80 (kinetochore-associated Ndc80 complex subunit NDC80): reduction of function, classical genetics PMID:23277429
- CTF19 (Ctf19p): null, classical genetics, segregation of GFP-labeled sister chromatids during meiosis II was severely impaired PMID:33157029; reduction of function, classical genetics, segregation of GFP-labeled sister chromatids during meiosis II was impaired PMID:33157029
- SPT6 (chromatin-remodeling histone chaperone SPT6): conditional, classical genetics, elevated temperature (32°C) PMID:8649393
- STU2 (Stu2p): reduction of function, classical genetics, increase in the percentage of cells mis-segregating a mini chromosome, using a quantitative chromoso PMID:40576560
- PAP2 (non-canonical poly(A) polymerase PAP2): reduction of function, classical genetics, sister chromatid cohesion partially defective PMID:10926539
- CDC55 (protein phosphatase 2A regulatory subunit CDC55): reduction of function, classical genetics, alpha factor block release, at 60 minutes about 30% of wt cells segregated sister chromatids compared to 2% of mutant cells PMID:32591482
- NET1 (Net1p): reduction of function, homozygous diploid, meiosis I, inhibition of rDNA segregation during meiosis I; fail to disjoin their rDNA while traversing meiosis PMID:37530060
- CBF2 (Cbf2p): null, classical genetics, anaphase | α-factor block release, severe chromosome segregation defects, with DNA remaining in the mother cell despite spindle elongat PMID:42686770
- SLI15 (Sli15p): reduction of function, classical genetics, 10-fold increase in chromosome loss rate PMID:24558497
- SMC2 (condensin subunit SMC2): conditional, classical genetics, elevated temperature (37°C) PMID:10811823
- SMC4 (condensin subunit SMC4): conditional, classical genetics, elevated temperature (37°C) PMID:10811823
- SPT4 (transcription elongation factor SPT4): null, classical genetics PMID:8649393; unspecified, classical genetics PMID:8649393; null, homozygous diploid PMID:8649393; 2 more
